Organism: Homo sapiens
Source: DSigDB
Evidence: Therapeutic Target Database

Inhibitor (10):
DLD, DPYD, GSR, MAOA, MAOB, NOS1, NQO1, NQO2, TXNRD1, XDH

Compound: flavin adenine dinucleotide
